MYB47 (AT1G18710)
Arabidopsis thaliana, AGRIS AtRegNet

Unconfirmed direct targets, PMID 25490916 (1):
- KNAT7 (homeobox knotted-like protein)
